# embryonic morphology variant

Organism: Caenorhabditis elegans
Source: WormBase phenotype annotations

Animals exhibit variations in the form, structure or composition of any of its parts during any developmental stage ranging from zygote formation to hatching compared to control.

Genes whose perturbation gives this phenotype (40):
- rsp-3 (putative splicing factor, arginine/serine-rich 3): (RNAi) WBPaper00003988
- dnc-1 (Dynactin subunit 1;Dynein associated protein domain-containing protein): (RNAi) WBPaper00031420
- mppa-1 (Mitochondrial-processing peptidase subunit alpha): (RNAi) WBPaper00027699
- nhr-60 (Nuclear hormone receptor family member nhr-60): (RNAi) WBPaper00030774
- rsp-5 (putative splicing factor, arginine/serine-rich 5): (RNAi) WBPaper00003988
- rsp-4 (putative splicing factor, arginine/serine-rich 4): (RNAi) WBPaper00003988
- dnc-2 (putative dynactin subunit 2): (RNAi) WBPaper00031420
- ucr-2.3 (Peptidase M16 N-terminal domain-containing protein): (RNAi) WBPaper00027699
- linc-109 (ncRNA): (RNAi) WBPaper00048594
- sys-1 (Beta-catenin homolog sys-1): (RNAi) WBPaper00031416
- glo-2 (Biogenesis of lysosome-related organelles complex 1 subunit 6;Biogenesis of lysosome-related organelles complex 1 subunit 7): (allele) WBPaper00025094
- ucr-2.1 (Peptidase_M16 domain-containing protein): (RNAi) WBPaper00027699
- fzr-1 (Fizzy-related protein homolog): (RNAi) WBPaper00005137
- rbr-2 (Lysine-specific demethylase rbr-2): (RNAi) WBPaper00031420
- pop-1 (Protein pop-1): (RNAi) WBPaper00002998
- hmr-1 (Cadherin-related hmr-1): (RNAi) WBPaper00048594
- zoo-1 (Tight junction protein ZO-1): (RNAi) WBPaper00032115
- arp-1 (Actin): (RNAi) WBPaper00031420
- C28H8.2 (uncharacterized protein): (RNAi) WBPaper00031420
- tlf-1 (TATA box-binding protein-like 1): (RNAi) WBPaper00004351
- glo-1 (Ras-related protein Rab): (allele) WBPaper00025094
- ints-6 (VWFA domain-containing protein): (RNAi) WBPaper00028418
- arx-1 (Actin-related protein 3): (RNAi) WBPaper00005843
- rsp-2 (putative splicing factor, arginine/serine-rich 2): (RNAi) WBPaper00003988
- cmd-1 (Calmodulin;EF-hand domain-containing protein): (RNAi) WBPaper00006299
- glo-3 (Gut granule LOss): (allele) WBPaper00025094
- ucr-2.2 (Peptidase M16 N-terminal domain-containing protein): (RNAi) WBPaper00027699
- wsp-1 (CRIB domain-containing protein): (RNAi) WBPaper00005843
- lin-40 (DIOX_N domain-containing protein;ELM2 domain-containing protein): (RNAi) WBPaper00003578
- rsp-1 (putative splicing factor, arginine/serine-rich 1): (RNAi) WBPaper00003988
- egl-27 (Egg-laying defective protein 27;GATA-type domain-containing protein): (RNAi) WBPaper00003578
- rsp-6 (putative splicing factor, arginine/serine-rich 6): (RNAi) WBPaper00003988
- wve-1 (WH2 domain-containing protein;Wiskott-Aldrich syndrome protein family member): (RNAi) WBPaper00041412
- unc-130 (Forkhead box protein unc-130): (allele) WBPaper00004380
- ucr-1 (Cytochrome b-c1 complex subunit 1, mitochondrial;Peptidase M16 C-terminal domain-containing protein): (RNAi) WBPaper00027699
- ccf-1 (CCR4-NOT transcription complex subunit 7): (RNAi) WBPaper00026846
- mppb-1 (Mitochondrial-processing peptidase subunit beta): (RNAi) WBPaper00027699
- dlg-1 (Disks large homolog 1): (RNAi) WBPaper00004765; (RNAi) WBPaper00004961
- icd-1 (Transcription factor BTF3 homolog): (RNAi) WBPaper00041512
- rack-1 (Small ribosomal subunit protein RACK1): (RNAi) WBPaper00034709

Further genes annotated to more specific terms (18):
- cdk-1 (Cyclin-dependent kinase 1)
- spe-9 (Sperm transmembrane protein 9)
- lgg-1 (Protein lgg-1)
- gfat-2 (glutamine--fructose-6-phosphate transaminase (isomerizing))
- rab-7 (Ras-related protein Rab-7a)
- rme-2 (EGF-like domain-containing protein)
- tat-5 (Phospholipid-transporting ATPase;putative phospholipid-transporting ATPase tat-5)
- W03C9.5 (PTK2)
- rga-3 (Rho-GAP domain-containing protein)
- larp-1 (La-related protein 1)
- fog-1 (RRM domain-containing protein)
- ooc-5 (Torsin-like protein)
- memi-3 (MEiosis-to-MItosis transition associated)
- hmp-2 (Armadillo/beta-catenin-like repeat protein;Beta-catenin-like protein hmp-2)
- cyk-3 (Ubiquitin carboxyl-terminal hydrolase cyk-3)
- unc-51 (Serine/threonine-protein kinase unc-51)
- atg-18 (Autophagy-related protein 18)
- stip-1 (Septin and tuftelin-interacting protein 1 homolog;Tuftelin interacting protein N-terminal domain-containing protein)

Identifier: WBPhenotype:0001136
Parent terms: is a egg morphology variant; is a organismal phenotype
Child terms with annotated genes: embryo small (5); embryonic morphology defective early emb (13); humpback (1)
